# YY1_ENCODE

Organism: Homo sapiens
Source: Enrichr library ENCODE and ChEA Consensus TFs from ChIP-X
Set type: target genes near binding peaks of a transcription factor in ChIP experiments

Genes (2753):
CENPO, MRPL27, RDH11, MEPCE, SNORD24, BROX, UBXN7, PRKAA1, CCDC137, RAB11FIP2, RSPRY1, LINC00471, PIERCE1, DDX46, VPS11, PDCD2L, RAB1A, DYNLT2, EXOSC6, ZBTB40, MNT, SRCAP, SF1, LOC100129361, CREBBP,
MRPS9, CCDC25, MRPL49, PRDM10, LOC728743, LOC643770, ZNF582, MORC3, BBS1, BAD, UBR4, TUT4, ATL2, TPR, TIMM22, SPC25, PPCS, MCM10, CCDC186, PTBP2, MTMR8, CENPL, DUSP3, PRPF8, ZNF592,
HBP1, ZNF282, POLE4, ERH, ST20, SLC71A1, SMG8, AP1G1, CFAP119, RPS14, POLG2, RAB3GAP1, DPM1, CLK2, USP9X, DDX49, KCTD2, STAMBP, MTCP1, TMED10, ARFGAP2, UBE2V2, ACIN1, PRDM2, THAP2,
COMMD9, NDUFB9, TYW1B, NDUFS1, COPS3, EPC1, TSSK6, TBC1D22B, ZDHHC16, TMEM101, DEDD, WAPL, YBX1, NDUFAF2, PPIL1, AARSD1, FBXL3, PHF5A, CDC45, SMG9, CCT6A3P, CLSTN1, YY1, OARD1, ARPP19,
EXOSC1, PPP1R7, SETD5, INTS7, NCBP2, BAZ1B, IP6K2, ALYREF, HSPA4, ANAPC7, FAM234B, EP300, BCAS2, ZSWIM5, AGPS, CALR3, SNAP25, HTRA2, OXLD1, ZDHHC3, PBLD, MRPL35, GART, ZBTB11, ZRSR2,
CPSF6, PPP1R21, KYAT3, POLR2D, ZBED5, GABPB1-IT1, MORN4, HIRIP3, MIR4515, HIPK1, FUBP1, PPP5C, TRIP12, BTF3, PIN1, SLIRP, HPS4, TOGARAM1, MIGA1, DNAJC30, IKZF5, ENOSF1, KMT5B, CYB5R5, VPS16,
RNF25, PDS5B, ZNF181, PHB2, RPS6KB2, ABCB7, BTRC, HNRNPA2B1, EIF2S3, METTL23, QRSL1, CLK1, TRA2B, TAF15, CHD2, FMC1, INO80B-WBP1, SFPQ, TRAK2, LRRC37A3, KIAA0319L, VMA12, TMED9, ARNT, AP3D1,
GFER, SMG5, LOC100133315, ZNF574, DDX6, MRPL53, TOR1A, TNNC1, TOR1AIP1, RPL21P28, C18orf54, MCMBP, NTHL1, MYO19, TBC1D23, COIL, TP53RK, GPATCH1, ANKRD13C, RAB5A, EEF1G, UBE2L3, SRP72, PPP2R1A, TMEM187,
DOLPP1, SLC25A44, HS2ST1, MED13, RBBP6, PFDN4, ZNF688, EPM2AIP1, DEAF1, RMI2, COMMD10, HECTD3, MED6, WIZ, UBR2, NDUFS7, RNF2, COPA, GSK3B, BIRC5, HAUS2, TADA1, ADPRS, NDC80, PEF1,
CRBN, ATP5MF-PTCD1, CD2BP2, JPX, ZNF175, PCM1, SBDSP1, U2SURP, NUDT3, TEN1-CDK3, CDK5RAP2, POLG, LMLN, CEBPZ, COMMD1, HINT2, TMEM272, NBR1, USF2, SLC3A2, METAP1D, NRDE2, ZMYM2, TIA1, DLG5,
NCAPH2, PPIG, POLR3D, ZNF655, RBM19, RNF139, PTMA, C11orf58, ZFR, SREK1, DNMT3B, MEAF6, NUFIP2, HUS1, PSMD8, MARK2, EIF3H, ATAD2B, RBM12B-AS1, LOC100130691, ENOPH1, MRPS11, PPP1CC, MIR4638, TXNDC15,
USP1, SRA1, MRPS2, SIRT1, ATG14, DTYMK, BRD8, CDK2AP1, INKA2, ESCO2, RPL18A, GGA3, MIR3610, RBM14, RBM26-AS1, TSC2, FKBP3, NAPEPLD, ZC3H18, MED27, RELCH, RPS24, VCPKMT, NDUFAF6, ACTMAP,
METTL4, CRELD2, CWC27, LTAP1, MVB12A, U2AF2, POLL, TTLL11, MYSM1, ST3GAL3, TATDN1, TEFM, DYNC1LI2, ABL2, KNL1, PGGT1B, C9orf43, TSR1, NKIRAS1, CLPP, DIABLO, ZFP91-CNTF, ATP5F1B, NEMP1, FTSJ3,
ASF1A, VAMP2, MFN2, LRBA, ATF7IP, GCN1, SRSF6, WTAP, CWF19L2, PCBP1, CD164, BDNF-AS, GPN1, NCOA5, PSMA3-AS1, COQ5, TTI1, ZNFX1, EPS15L1, USE1, RBM48, TRMT13, TET2, SMPD4, TMEM80,
E4F1, NMT1, RPL7A, ARHGAP1, TIAL1, PRR14, PPP3CC, POLE2, CIAO3, KLHL11, PPP1R3F, LYRM7, PARP2, TRIAP1, TLE3, ANKRD13A, THOC2, C8orf33, EIF2A, LONP1, CCDC12, ZNF621, TAX1BP3, HACD2, RACK1,
EWSR1, FAU, VPS28, TRAF3IP2-AS1, STX10, PTRH1, KEAP1, MAN2C1, ATP13A1, OGFOD1, INTS4, DSTYK, TACO1, BLOC1S5-TXNDC5, DDX3X, MRPL52, PCBP1-AS1, DLG1, SNORD2, NUSAP1, CREB1, L3MBTL2, CFAP20, FHIP1B, MYLK-AS1,
KIF20A, SNORD15A, FOXA3, FBXL19-AS1, SKA2, FXR1, FBXL19, VAC14, ADH5, ZNF585B, RRP7A, RPPH1, EIF2B1, RHBDD3, CCNK, CPSF7, ELAVL1, MRFAP1L1, SEC16A, SAE1, DCAF15, USF1, SNORA64, MKKS, NASP,
ZRANB3, MRPS18A, CPSF2, KAT7, MTF2, CPNE1, RDX, DDX52, FBXO36, MRPL39, H2AC6, PFDN2, TAOK2, UQCRC1, MORF4L1, AUH, NOP53, ESD, RPP25L, COPS7B, UBE2J2, DDX23, USP40, OS9, ZNF76,
MRPS28, IBTK, TTC21B, ST20-MTHFS, BTBD2, LOC100507053, EEF1B2, PRKAR1B, TRA2A, SLC20A1, CARD8, HDAC4, MAP2K5, AKAP8, N4BP1, S100A13, PRRC1, RPS27, SCAF8, KDM5C, SZRD1, PTPN4, UBAP1, MARCHF7, IPO8,
ARID1B, HDLBP, CSE1L, ARCN1, FANCM, TRUB2, HIRA, MRPS5, GRWD1, SH3BP5L, TMEM222, GDI2, EMC6, FBXL12, ALG11, ARID4B, MRTO4, ASB7, BPTF, MDC1, ACO2, FBXL18, PRPS1, MTCH1, UROS,
SEPTIN7, RBPJ, RBM26, RPL7L1, SCN8A, GIT2, PPP2R2A, DHX35, MTO1, ADO, C7orf25, FAM86HP, RAD1, DDX55, TM2D3, RUFY1, MRPS10, YES1, MRPS24, NDUFS4, STARD7, COPS2, KCTD10, ATXN10, SLC61A1,
QRICH1, FBXO38, C19orf44, TAB1, SRSF3, SFXN1, RSL1D1, PRMT5, TAF1D, RFC2, PPP4R2, SBDS, HSPBP1, PRKDC, ELOA, COX6A1, SETD4, UBC, RABL6, AFTPH, URM1, UBE3A, ALG5, RBSN, WDR53,
SBNO2, AMD1, LSM7, ZNRD2, TMEM91, ASH1L, NAGPA, WDR91, DOT1L, ZNF830, SNORA6, TMEM138, AKAP10, COPS5, MAP3K4, RRM1, TBL3, MED18, CDK10, ZNF507, DAP3, UBXN4, NDUFB5, EIF3F, RPL21,
KLHL17, KLC1, RABAC1, DNAAF5, DDX5, PHACTR4, RANBP6, COPS6, EXOSC2, RNF146, YARS2, GATD3, SLC35A4, SPNS1, WDR33, NOLC1, WBP11, UBR5, KCTD5, VPS41, PYCR3, HMGN2, USP15, MTREX, PEX1,
TEX9, C12orf57, C12orf43, TOLLIP, TAPT1, LOC728752, PIP4K2B, PREPL, DNLZ, SPOUT1, SSR3, NOP58, MIR3175, FLJ42351, PSPC1, SYNCRIP, LMF2, RNF145, RAD17, ERCC8, CEP95, SF3B1, SAP30BP, HSPA9, NDUFC1,
GMEB2, LRIF1, PFAS, RBM39, ERGIC2, FDX2, CYLD, FASTKD1, FBXO9, LSM11, RRP15, LMNB1, HADHB, DNPH1, GADD45GIP1, TAF9, GABPB2, HEXIM1, XPC, NOC4L, ALKBH8, PIAS4, ZNF182, NFYA, RPL41,
GNL3L, POGLUT1, RNF114, CCDC47, UNC13A, EXOC4, DGAT1, QTRT1, STRN3, NCSTN, CNNM2, YWHAG, MRM3, RICTOR, ZNF566, ZNF17, OVCA2, AAMP, AANAT, SETD3, SNORD42B, PLD3, NDUFB11, SP1, ATF1,
FGD6, SLC22A4, NUS1, PPP1R12A, SIAH1, SPACA5, IPO9, LIN52, SUGP1, ZNF573, SNORD1C, MRPL51, NIT1, CEP97, GET4, PODNL1, NUCKS1, HSF1, MRPL58, SRSF10, ZC3H6, PAGR1, USP34, GNPAT, ELL,
CCDC121, SNORD27, RPGRIP1L, PRPF4, PDHX, NUP160, CUEDC2, ZWILCH, CNOT4, ABCE1, ZFAND1, HOOK2, MIR1470, HAGH, RNF138P1, DEPTOR, MAEA, FAM32A, POLDIP2, DRC8, WDR75, SNORD75, COX20, ZNF586, MIR2110,
MON2, RMI1, PCNX1, SLC35A1, ZCWPW1, RTN4IP1, ERMAP, MAGEF1, NOL11, LHPP, RAB30, KRABD4, LRGUK, UBTD1, GGCX, TMEM259, PCF11, RBM15B, MIR3656, MIRLET7I, TMEM126B, SON, NPC2, PPP1R15B, MRPL2,
MECP2, GTF2E1, NUP88, FAM204A, SNORD25, WIPF2, DCLRE1A, TRAPPC4, SASS6, OSBPL11, PPP3CB, MRPL37, HINT3, PFDN1, PMF1-BGLAP, BBIP1, DMWD, MRPL48, SYMPK, STK36, LOC100630918, ASPSCR1, EME2, LUC7L2, TAF12,
CIRBP-AS1, LSM1, CERT1, IDH3B, RPL5, PSMC6, NUP205, SPEF1, FARS2, FTH1, RNF19B, ADSS2, MRPS30, USP37, RBM25, SLMAP, MIR4522, PCGF1, TRIM23, GEMIN8P4, FUS, PIK3C3, SELENOF, RSBN1, RAD23B,
NR2C2, RPLP0, ZNF274, COX10, UBE2W, NOP16, HTT, LOC100507634, MIR423, EIF4A1, TOR1B, SPRED2, RSRC2, LARS2, POLK, RPS26, PCCB, PTCD2, AKT1S1, PLA2G6, KLLN, ZNF630, SNX1, RHOT2, TFCP2,
MRPL10, SEC24C, IREB2, SRSF4, MTMR2, DGCR8, ERCC4, MYO9B, HNRNPH3, LOC440600, CMC4, LRRC47, XAB2, SKAP2, KRCC1, DPH1, ZFX, TNKS, IPPK, ERCC6L2-AS1, TAF5, CBX5, MAN1B1, ATP5ME, DNTTIP2,
PMPCB, JARID2, LRSAM1, SARS2, BCDIN3D, GBE1, YIPF3, MRPS23, EIF2B5, RPL13, CYB5D2, PPWD1, NAA50, NDUFA3, SLIRP-OT1, MIX23, KRABD5, LINC00273, CLTC, TAB2, FBXO31, RAB34, CSAD, ZNF146, MRPL9,
PET100, SRRM2, TRIP11, SURF2, CCDC174, SIRT2, HBS1L, ZXDC, NOM1, ORMDL2, AIDA, MIR425, CCDC157, LRRC46, NSL1, UBE3C, ALG13, NBAS, GLYR1, PRRC2C, TMEM126A, SHLD1, PDSS2, SEPTIN2, RPS3A,
UFSP2, PLAA, TSEN15, GANC, GNA13, RBM23, SFXN5, TBP, ATG13, HARBI1, AP5S1, SUCLG2, SURF1, BLOC1S2, SPCS1, FAM76B, RMP64, KIAA1328, TARS2, IP6K1, ZC3H11A, XPO7, AFG1L, UBR3, DYRK1A,
METTL1, PHF19, ZHX1-C8orf76, YY1AP1, RPN2, APIP, MRM2, C1orf53, RAB6A, ACTR3, HMBOX1, PDPK1, RPUSD4, SOCS5, ZHX1, SGTA, IPO11, RCC1L, RANBP10, JMJD6, CCDC124, NFYB, LIN7C, CETN3, ADNP2,
TRMT61B, TSNARE1, MED4, CRKL, ANKFY1, SRSF1, CTNNB1, DALRD3, BABAM1, RBMX, FAM86FP, MED21, CBX3, CAB39L, SUMF1, WDR74, AAMDC, ZCCHC8, DNAJC13, RPP30, RPL35A, RNF26, MIA3, GLT8D1, ZNF267,
HP1BP3, KIF20B, HNRNPR, BAX, NDRG3, BMS1, B9D2, HCFC2, ZNF444, LEMD3, SNORA7A, NSRP1, ZFP37, LRR1, UBA3, RPSA, ZZZ3, RPL3, MRPL46, U2AF1, ANKHD1, CNOT9, CNNM3, LEMD2, SPG7,
HADHA, NGRN, PCED1A, RPF2, EXOSC7, ING5, MLH1, NUP35, PPRC1, BOLA3, LRRC57, BRWD1, MROH8, MED1, CNOT6, RBM4B, DCP1B, MRPL44, MIR17HG, ZDHHC17, CUL2, COX7A2, TBC1D2, RAB21, SELENOH,
CHTOP, MYL6, CCDC51, TRIT1, LRCH3, PHKB, ADNP, PSMB1, DYNC2I2, CSNK1D, NAA38, DRC9, CSTF1, NRF1, MTMR3, PYM1, RBM12, MRPL32, ECH1, SRP68, SDE2, TBC1D16, PLPBP, SLC25A3, METTL2B,
ELP5, SLC25A51, TMEM128, LUC7L3, C19orf47, PIGU, SNORD29, TXNRD2, LEO1, MRPL42, RBX1, GNPTG, NOC2L, SNORD77, ZNF260, FTSJ1, UBA52, STRN4, CXXC1, MAP3K1, R3HDM1, TTC31, COG2, UFD1, SEPTIN8,
HIKESHI, SRSF8, ERI3, KLC4, CAPZA2, RANBP3, PMPCA, ITFG1, PIGW, BOLA3-DT, MRPL24, MIER3, ZNHIT1, SSR1, RAB9A, SMG7, SUV39H2, TNPO3, UROD, DGCR2, PNN, OGT, PSMB5, HNRNPA3, XPO6,
PEX7, SAR1B, RALA, CEP250, JTB, DCTN4, POP5, LOC100131691, KNTC1, ACBD5, RHBDD2, RPS29, GLMN, MRPL1, EXOSC9, PPP4R1L, DPCD, MIR4466, SNORD12B, SDF2, VPS13D, ATP5PF, ZNF551, ARID4A, LRPPRC,
PTBP1, SFR1, RWDD3, ZCCHC17, SLC10A7, MIR663A, C6orf62, FNBP4, TMBIM4, MIR3184, EIF1B, PHPT1, C8orf44, NDUFS8, DPF2, RRAGA, USP5, FAHD1, STK40, PARL, RPS3, DYNC1LI1, PPM1B, AHCYL1, FSAF1,
REXO1, MRPL47, SSU72, C1orf198, ZNF585A, MDP1, EXOSC10, TTC1, TSNAXIP1, ATP9B, BLOC1S5, BRK1, LSG1, EXOSC4, IFT70B, ABCF3, ABHD12, CLPB, PCNP, TMEM94, GTF2I, SBF2, EXOSC8, UCKL1, RAB14,
SNORD35B, BDP1, GTPBP8, EXOSC5, DOCK4, TRPC4AP, POMK, OIP5, DEK, LOC100505715, TOP3A, LOC100289230, PSKH1, NCOA3, NAE1, PSMB7, ATRAID, HAPSTR1, KHDC4, FECH, ENSA, SNRPF, MIR1281, NLE1, ZNF414,
RPL34, GTPBP1, NFKBIB, NISCH, TPGS2, UBL3, NKIRAS2, PRR12, WASF2, IFT74, NDUFS6, HTT-AS, PRP4K, ASH2L, CREBL2, SLAIN2, MRPL38, HNRNPUL1, LPXN, PGLS, SRSF7, ORC1, FBXO21, WDFY1, ZFYVE26,
CCDC43, RPS28, UQCRB, MMADHC, NDUFAB1, ZNF565, ACTR1A, PAFAH1B1, TIMM17A, SNX5, PGBD4, MED25, CAPZA1, EIF4E, STAU2, ARHGDIA, PSMD1, ATP5F1E, PRKCSH, NECAP1, SNORD18A, MRPS35, IMP3, FARSA, ECSIT,
RAB10, ATG4B, MIR3124, PPP2CA, TMX2, FAM168A, SLC35F5, MRPS27, RIT1, SNORD46, IDNK, TYW5, ZC3HC1, COPS4, LOC81691, TAF7, DLEU1, COA7, CWC15, XPO4, KBTBD4, MRPS14, ABRAXAS2, TIMM29, ZMYND12,
NCOA6, ACADSB, ERP29, UBR1, GANAB, ZNF317, SRSF5, OTUB1, B3GALT6, NUDCD3, RBMXL1, SCYL3, TRUB1, NCOR1, KLHL15, ECE2, CNPY4, PFDN5, ZNF425, APC, TRAPPC8, CTCF, ZNF268, C14orf119, RPAP1,
DPAGT1, MCM4, ACTR5, FAM120A, NDUFB8, COX7C, DHX15, CTDSPL2, CIRBP, SUPT7L, TAF4, TRAPPC13, SH3YL1, SECISBP2L, EIF2D, RBBP9, RPL22L1, SMDT1, SIRAL1, ILF2, ATXN7L1, PRPF38A, NDUFB1, TSSC4, MIR3912,
SFSWAP, PSMA2, TXNL4B, USP24, MIR636, MCEE, ALDH6A1, ZNF615, KDM2A, SPAG5, ANP32E, GOLGA4, EMC1, PHF8, PHIP, SF3B2, ZNF143, FOXK1, TVP23B, ZNF764, ZNF559-ZNF177, ZNF678, NFU1, HASPIN, TUBGCP5,
PAFAH2, RPL24, LINC00467, METTL3, XPA, SMARCD1, PPP2R1B, MAP1S, GTF2A1, APOOL, RAB1B, TSR3, MAP1LC3B, MIR191, TCP11L1, OGFOD2, SAFB2, RRP7BP, CCP110, CTSA, MRPL23, POGZ, TUBGCP3, ALKBH4, TAB3,
SRSF2, BORCS7, CIPC, PLK4, TAF2, YIF1A, SNHG5, CSTF2T, CENPK, OAZ1, MRPS34, ZC3H4, TCERG1, RPL11, SAMM50, MCM5, ZNF8, BUD23, MIR4733, BRCC3, QSOX2, ZNF432, MAML1, CRY2, EEF1A1,
GSK3A, LRTOMT, OXSR1, MRPL22, PICALM, TROAP, CDC37L1, SNX2, CNOT1, MRPS18C, ZNF18, RNF121, NCDN, UNG, RCE1, VPS33A, PIGS, HERPUD1, RPL32, TIMM50, VIRMA, TCEANC2, UBN1, OAZ3, C11orf68,
FASTKD2, SHOC2, PGS1, GGPS1, WRAP53, MCPH1, CYB561A3, HPS5, EIF5, AAGAB, GIGYF2, TK1, GTF2H1, MBD2, PWWP2A, LETMD1, NUCLEOLIN, ZNF668, MPDU1, KMT2D, NDUFAF8, LOC100505549, PHAX, NUDT1, LOC100129917,
MSANTD2, ATXN7L2, FNDC3B, SYNRG, RAF1, PRH1-PRR4, UQCRC2, MOB4, PANK4, MOK, CENPT, ING3, EIF4G3, C12orf60, ECI1, FBXO42, CCDC117, PANK3, PCCA, BKGD, IGBP1, NFYC, VBP1, PRDM10-DT, KIF21A,
FHIT, RPAP2, ATP6V1B2, AP3S1, BORCS7-ASMT, MRPL50, SPHK2, HIF1AN, GTF3C5, ALKBH1, MARCHF6, GRK2, DCP1A, SNORD55, LNPEP, SSR4, SGSM2, INO80D, TCTN2, MMACHC, BTG1, PNRC2, NPM1, MTHFR, ISCA2,
LOC100128164, TRIP4, MANF, MRPS15, MYDGF, WAC, THAP3, UBE2M, CGGBP1, MRPL40, MARK3, YOD1, TATDN3, C15orf40, SRRD, ERMARD, TMEM134, NDUFAF7, GAPDH, DDX51, HNRNPH1, ZBTB4, PTAR1, PNISR, TCF12,
IQCK, TMEM168, PIP5K1A, C21orf58, LRPAP1, CEBPB, PLPP1, PPP4R3A, SETD1B, EMSY, SLC25A37, ZNF335, BRPF3, MIR659, DDX41, REPS1, ATP7B, APBB1, TUBD1, TM2D1, CNOT2, RACGAP1, CCDC59, PPIL4, ZNF197,
CCDC40, RNF181, COX5A, RFX1, LEPROT, SPC24, TPI1P2, ZNF180, RANGAP1, CRAT, PEX19, MIR4784, ELP6, COX7B, UPF3B, GET3, HAUS8, DIDO1, LOC148413, SNRNP40, TRMT44, CCDC71L, MOCS3, NDUFA6, CELF1,
KAT6A, ATP5PO, SF3B3, GDE1, MAU2, DDX20, CARS1, SPG11, NUP50, E2F3, ETF1, KLHDC4, CWC22, SNORA78, FASTK, TAF8, DNAJC7, WBP1L, POLR1A, NUMA1, XRRA1, MIR4781, WDR43, PTEN, RPS13,
SLC5A6, ANP32B, SLC9A8, EXD2, NDUFA9, NELFA, GLOD4, ING2, PCMTD1, SHPRH, NHLRC2, XXYLT1, CDKN1B, KAT8, LMAN2L, ZNF398, E2F6, GTF3C6, CFAP418, PEX14, NARS1, NARF, CCND3, AARS2, ALG1,
OXA1L, TERF2IP, TTC27, SMIM15, ZNF747, MFSD11, PNKD, SSNA1, SNRPA, IMP4, PDIK1L, TMEM11, AKAP9, SSBP1, SERBP1, ZBTB17, TSC22D2, EME1, PSMD5, EEF2, YTHDC2, RPL4, COMT, PMF1, TRIR,
TBC1D14, SLC7A5P2, PGRMC2, LOC389247, BANP, RPA2, PELP1, PWP1, TMX2-CTNND1, DENND4A, DNAJC11, H2BC4, DCPS, RPS6KB1, CUX1, ZNF644, ING4, CDC26, MAT2A, CCNA2, FIZ1, TIMCC, EIF4A2, FAM161B, ATP5MC2,
GNB1, RPS15, MED22, ZNF815P, SEC62, ZNF2, RPS25, C5orf15, KDM3A, GABPB1, ANGPTL5, RABL3, HMGCL, LRRC27, ANAPC11, CCNT2, NAA16, CCAR1, AP2B1, HNRNPK, EIF3E, IWS1, ICE2, DTL, C19orf48P,
BUD13, TMEM87A, RING1, MAIP1, CCNL1, UBE4B, TMEM17, FKRP, CHCHD1, RSF1, ZCCHC10, TUT1, CAMLG, TSC1, C9orf72, CCT6A2P, RNF44, PNPT1, HSPA8, MZT2A, SARAF, ZSCAN9, VMA22, NDOR1, N4BP2L2,
TMPO, LOC644656, ARMC8, ZC3H10, TRMT1, ENTREP3, SPEN-AS1, FYCO1, PAK4, USP47, VEZT, SHCBP1, FNTA, SMC3, RER1, HECTD4, CEP43, SNW1, SNORD36B, ZNF689, HTATSF1, SART3, UBE2N, SNORD68, NUDT21,
BLTP3B, C9orf163, EZR, C8orf44-SGK3, AK9, DUS4L, KLHL28, GTF3C2, INTS9, TSPAN17, TOB2, SERP1, SLC35D1, FTO, LOC652276, GLRX3, KIF22, CEP20, UNC119B, PSMC3, CHN1, VPS35L, COX8A, TERF1, RUNDC1,
KPNA6, CAPRIN1, ITSN2, PPT1, RAD21-AS1, TOE1, PHF23, CEP72, SETDB2, XPR1, SEPTIN11, TYW2, DUSP12, SNORD26, ATE1, PDCD2, ACTR8, HEATR6, ADGRL1, SYP, ITCH, CSDE1, PPIE, WDR48, INTU,
CCM2, CIAPIN1, DHX29, DDX54, PTPN11, SERINC4, B4GALT3, ASXL1, CDCA3, UQCRH, MDH1B, ARMCX6, VPS50, ZNF594, RNF10, RNF169, FZR1, RCAN1, UQCRFS1, PIGL, PRMT7, MKRN1, RPS2, KPTN, DDX39A,
PKN2, WSB1, CLK4, LINC01465, PDHB, HSD11B1L, STAG1, NF1, RAN, WDR77, GTF2B, PIGV, HNRNPA1P10, POLR1C, MRPL11, SLC17A5, SDHD, RBBP4, CLPTM1, USP7, MRPL36, GDI1, ETAA1, TOPORS, DNAH7,
USP10, RSAD1, CCDC86, THAP1, MIOS, RBM14-RBM4, ZNF821, PCNT, NDUFA13, BMI1, POLR3E, MUTYH, USP11, ZNF561, DHX9, EPC2, SLC68A1, SRP9, SUGT1, UTP20, TSLIG1, NFE2L1, QARS, CSNK1A1, ABL1,
CATSPERG, CCDC107, ANKRD37, SF3A3, STK11, MASTL, COQ6, BCCIP, TSR2, ZNF777, LEPR, TAF3, CCDC163, EIF3L, KNOP1, POLDIP3, ISCU, KIDINS220, BTF3L4, UBFD1, ZNF497, CHRAC1, FANCA, ALG8, GID8,
ZNF358, AUP1, SAFB, ATP5MF, ABHD5, CRYZ, DMAC2, GOPC, TRIM41, NDUFV3, MIR3661, SURF6, HNRNPDL, ANKHD1-EIF4EBP3, METTL17, TUFM, HDAC1, CRK, AKIRIN2, HNRNPA1, GOLPH3, ZNF226, ZCCHC4, UBIAD1, ABHD18,
PREB, CFAP97D1, UBXN2A, SNHG1, PAPOLA, TJAP1, ELP4, CDKAL1, ASXL2, ZNF350, COG1, EEF1E1, RPL18, GTF2H3, SDHAF2, ZNF839, XIAP, H3P6, PTCD3, TDP2, FEM1B, GPR107, NFATC2IP, RMRP, C3orf38,
ZFC3H1, EXOSC3, ZNF189, HIF1A, DDX39B, NDUFAF3, CFDP1, GAS5, RBM5, NAA25, UHMK1, APRT, DOLK, ATP5MC1, CCDC142, TMEM208, ARFGEF2, CYC1, MRPS22, RPS15A, PSMB6, ARID1A, TXNDC12, HIPK3, CCDC150,
RUSF1, ARMC5, ATRX, AFMID, MTF1, USP31, TTC16, CDIN1, SEC23B, CTC1, SCAND1, MPI, MALAT1, IFT80, MGME1, FBXO46, NAA15, SUPT5H, DET1, PSMD11, HEXIM2, SCAF1, FAM193B, STRADB, RPL23A,
IFRD2, NDUFA12, TOMM6, TUG1, S100PBP, GLG1, TRAPPC2L, ZNF484, PNPLA6, PAK2, TPRN, TRNAU1AP, GRPEL2, RAC1, SNORD74, TMEM242, UBAC2, CHCHD5, ZCCHC3, C1orf174, DESI2, SNORD48, RNASEH2B, MICU2, ANKRD39,
EIF4H, GPBP1, LATS1, ACP1, DARS2, MORC2, YARS1, ZNF264, SNORD95, MRPL45P2, FAM86C2P, EMC2, SREBF2, ZNF784, TMEM39A, ZNF649, TMEM79, CHCHD10, TMEM131, METTL22, SRRM1, SPCS2, STAG2, TMEM59, METAP2,
GOSR1, KARS1, MAK16, PPP1R12B, LSM3, LYRM4, IFT46, PDF, ANAPC1, ACTR2, TOMM40L, DOHH, MAP2K4, PRKAB2, RPL30, RBM10, KDM6A, HNRNPD, VCPIP1, LOC100130950, RPL14, GID4, MAZ, UBE2K, OCIAD1,
ANAPC10, EIF1AX, GHITM, WASHC4, ZNF25, ZNF749, WRNIP1, FBXO3, TMEM223, LOC100289361, FAM162A, EXOC7, MIEF1, MZT2B, KMT2E, TIMM44, SLC7A6OS, ANAPC5, DDX47, SDHB, ZMAT2, NDUFS3, DBT, ODAD3, GPR137,
NAPB, ZFAT, UQCC1, ZNF408, LCORL, ZNF318, PRPF38B, CAMKMT, RAVER1, CAMTA2, MTERF4, H4C1, CEP350, WARS2, RAB28, COQ4, RNU12, CREBRF, PRORP, SPATA4, CTIF, BRIX1, YWHAE, HIGD2A, ANGEL2,
COG8, RNF7, COX19, SNX13, TERF2, UBALD2, MAF1, DLG2, NEURL2, DMTF1, HELZ, MICOS13, GUSB, MAP4K3, MIR3648-1, U2AF1L4, INTS8, RPL13A, ZNF544, ST7L, GALNS, ARFGEF1, ZNF646, RPS11, RIF1,
RNASEH2A, MTDH, LOC100132356, BUB1B, SLC39A9, ACOT13, MBIP, MBD4, DCAF6, DDX56, RPS6KA3, NIP7, RNU11, SELENOT, SRRT, PPP4R3B, PEX26, SLC35A2, NELFCD, BCL2L13, WDR13, LMAN2, ZNF134, MTCH2, PIGN,
RLF, VPS29, NIPBL, HMGXB4, ODR4, TARDBP, POLR2A, LOC150776, METTL16, NUP188, ACP2, TRMT11, PUF60, CCT6B, RBM33, AURKA, GABPA, HNRNPU, MBNL1, KMT2A, GLO1, DHPS, SNORD61, SAP18, LOC145783,
TERC, MED28, MISO1, KDM5B, ABT1, RLIM, YME1L1, UBAP2L, WNK1, NAP1L4, ENDOD1, WDR90, INO80B, FBXO28, SF3B4, IBA57, PAPOLG, CCDC90B, ENTPD3-AS1, IDH1, FEM1A, THUMPD2, RFT1, MED29, GRIPAP1,
BIRC6, ARV1, AKAP8L, DCAF8, ARGLU1, STT3B, PICK1, TMEM116, PPP6R2, SPRYD4, PRR11, REV3L, TMA7, NDUFV2, PANK2, IFT122, RBM8A, ATP5PD, SNAPC3, SPAG7, ZNF277, RNF40, RBM15, HELQ, IGHMBP2,
METTL25, SNX27, TAF9B, OPA1, SMG7-AS1, EEF1AKMT3, OTUD3, ZNF524, H3C1, CSTF3, SNORD28, LRRC41, PTRHD1, SNORD76, KGD4, ZNF614, EMC7, TMEM135, PSENEN, MPC2, RPS19BP1, CNTD1, BCLAF1, RSBN1L, CSNK2A1,
PRDX3, NOB1, LRRC8A, RCHY1, UFL1, ATF6B, SHARPIN, LMTK2, SNHG32, YIPF2, KYAT1, LMAN1, CHM, MRPL19, MPZL3, ATP6AP1, ATPAF2, ERAL1, POLE3, FBXL5, RHNO1, SFT2D3, PPIA, CLN3, DCTN5,
LOC644961, NCBP3, DHX36, ERI2, ZSWIM1, WDR20, UBE2Z, MUS81, ZNF292, RPL15, PPP2R3C, NOL9, LOC728730, SPATA24, ZMAT5, SNRPD3, RPTOR, KNSTRN, ERCC6L2, PLOD3, MRPL20, MAGOHB, YIPF6, BOP1, SIK3,
WDR7, ANAPC2, MRPS7, COPE, HCFC1, RRP36, BCKDHA, UBN2, WDR18, ARHGAP19-SLIT1, NUP133, KAT6B, FAM3A, WDR82, KANSL2, PCBD2, PPP1R8, TAS1R1, BNIP1, SF3A1, CEP57, VDAC2, CEP135, EHD3, RPAIN,
FAM86C1P, PSMC5, LOC100289511, MIR3684, PPTC7, MRPL3, SNORD43, NGDN, SREK1IP1, HYPK, HMGB1, TP53, CA5BP1, ARF1, SPPL2B, APBB3, SUZ12P1, SUCLA2, DRAP1, MED16, RIMOC1, CATSPERD, SNORD59A, ZFP91, CASC3,
PPP1CB, JMJD8, CRADD, KAT5, GPATCH4, RPL13AP5, PPP1R14B, PSMB4, ATP6V0A1, LINC01011, PUM1, MYNN, ZZEF1, KPNA5, APPBP2, BCAT2, LSM12, UFC1, NUTF2, BSCL2, GALK2, EIF4G2, RFX3, TNRC6A, COQ9,
SDHC, MRPS12, CCDC167, MED13L, CCNL2, CDK7, AEBP2, MIR4434, FASTKD4, ACTR3B, GPKOW, ZNF776, ZMYM4, ARHGAP19, GPATCH3, MSL2, KIAA1143, AKIRIN1, DDX28, CLYBL, FAF2, DNAJB12, TEN1, RPS8, THRAP3,
SMCR8, NCAPD2, DNAJC8, LRIG2, CEP126, COG5, SNORD12C, TBC1D15, GON4L, SCFD1, HIGD2B, IER2, DHX38, TMEM179B, FAM219B, POU2F1, TAF6, KIF15, ZNF624, AP2M1, BAG4, GPR176, ILF3, SKIC8, CPPED1,
ZNF329, YTHDC1, MIR320A, RCOR3, FOXM1, LYPLA2, NPM3, ZNF518A, NDUFA7, PSMA4, RPRD1A, PRMT1, CHD4, ZMYM5, METAP1, PTPA, INO80E, LMNB2, CLCN6, TMEM69, SNORD50B, USP6NL, UHRF2, PPA2, ALG12,
MIR3939, SUFU, UMPS, PIAS1, DCAKD, CCDC71, DDX42, TBC1D17, GPATCH8, GATC, RAB22A, SDF4, TYW3, TSLIG2, UBXN2B, STRIP1, ZNF207, MTX1, ZNF638, TPGS1, EIF2B4, CDC73, SYF2, MINDY2, METTL2A,
RPL22, GBF1, ZNF341, ZFAS1, CTDNEP1, ZNF559, ACYP2, RECQL5, FUZ, MRFAP1, BTBD7, FNDC3A, H3-3A, PHC3, PIGT, TFAP4, BBS4, AIP, ACOX1, LOC100505658, PBDC1, ZNF230, ATG4D, LRWD1, CDC23,
RAB7A, H1-2, HNRNPC, SNHG9, UQCR10, YTHDF3, GRPEL1, TANGO6, MFSD8, RPL12, ENTR1, CELSR3, AP4S1, UCK2, GPBP1L1, OIP5-AS1, NACC1, SLC39A6, MRPL45, ELOB, DTWD2, MTPAP, GPR155, ZNF81, UBE2G1,
ZNF740, UBE2S, IMMP1L, KIF5B, MDM4, PRKAR1A, DPY19L4, PPIH, MTHFD2L, FTX, LCLAT1, KTI12, RAD23A, ATP5PB, SGMS1, SUB1, TTC13, CASD1, ZNF562, RBM3, ST20-AS1, STARD10, NME3, RITA1, SNX17,
RAD9B, UBE2O, CCDC6, CNOT3, VEZF1, ZNF280D, ATP6V1G1, LOC100287015, UBE2Q1, BRWD1-AS1, EIF2B3, ATF4, TMEM245, HSP90AA1, WASL, CDC14A, CUL5, ZNF326, MMS19, PIGK, EIF3A, UBALD1, UBE3B, COPZ1, ATP6V1A,
TTC17, SEC23IP, MPHOSPH10, ESCO1, POLR1F, LINS1, XTBD1, TIMM8B, FBXL9P, MFN1, PHF12, SENP6, NR1H3, ASPM, FAM86EP, UNC79, MED12, POLR2M, PCIF1, SNRNP35, TASOR, INO80, HSD17B10, KDM4D, SLC25A53,
SUPT6H, COA3, RAD21, ATP6V0C, ZNF613, BRAF, FBXO45, EMG1, KRR1, ATG12, RPL26, MESD, CPEB4, ELP2, RBM4, EIF4B, RREB1, PPP6R3, IST1, JADE1, SEC23A, SLC4A1AP, SVBP, MRPL21, UBAC2-AS1,
EIF3B, UQCC2, MED24, TMEM217, THBS3, NACA, ANKRD13C-DT, RBM12B, ALG3, PALB2, MTFP1, TEPSIN, RBM28, DNAJA3, CACYBP, MKS1, SLX4IP, PCNX4, SPTLC1, SARNP, HNRNPM, SNRPD1, DUS2, SLTM, ZNF675,
DDX17, NDUFA5, GUCD1, SPAG5-AS1, PEPD, PIAS3, RBM22, TUBB4B, RPN1, THAP6, BTBD1, SUMO2, MTHFS, FIG4, BSDC1, RPRD1B, INTS3, ACBD3, LSM14A, MED19, GLYCTK, USP21, IQCH, LYPLAL1, MORN1,
LOC100507217, PSME3IP1, GUSBP11, SNORD50A, EEF1E1-BLOC1S5, OSBPL9, THAP4, C22orf39, CYB5D1, DDX1, TBCC, WDR26, ACOX3, NIPSNAP2, MAPK6, PRPSAP1, MIR3687-1, EIF5A, SMYD5, PRCC, TYW1, ZNF41, SMC4, MTX3, HECTD2,
TOMM22, COG4, PABPN1, IDH3G, PASK, ZBTB37, C2CD5, CARD8-AS1, GINM1, GATB, EARS2, KATNB1, RPRD2, ZNF121, TM9SF4, RPL36, MIR632, PAF1, NSFL1C, CASC2, EXOG, ZBED6, NSUN4, LIN9, APOLD1,
MBLAC1, PNMA1, TMEM203
